Organism: Rattus norvegicus
Source: Rat Genome Database disease ontology annotations
Evidence codes: ISO sequence orthology

Genes annotated directly (2):
- Psmc3ip (PSMC3 interacting protein): ISO from OMIM; ISO from ClinVar PMID:25741868
- Nrxn1 (neurexin 1): ISO from ClinVar PMID:28492532

Disease: ovarian dysgenesis 3
A 46 XX gonadal dysgenesis that has material basis in homozygous mutation in the PSMC3IP gene on chromosome 17q12-q21.
Identifier: DOID:0080495
Synonyms: ODG3
Parent terms: is a autosomal recessive disease; is a 46 XX gonadal dysgenesis
